Organism: Homo sapiens
Source: Harmonizome dataset GeneRIF Biological Term Annotations
Set type: biological term
Association: gene-biological term associations from literature-supported statements describing functions of genes
Measurement: association by literature curation

Genes (37):
ADAM22, GPR148, NRG1, HTR1A, PTPRT, RAB6B, ENO2, ADGRB3, SNCA, ANK3, FURIN, BICD1, TTYH1, BIN1, S100B, PPARGC1A, ELP4, LRRC7, SGCE, PPP1R14D, DMD, AR, BHLHE22, ADGRB1, MIR134,
SNTG1, BECN1, SLC12A6, GABPB1, CAMTA1, CKB, LHPP, DNMT3B, GLUD2, FYN, FOLR1, SYNGAP1

Gene set: brainspecific
